Organism: Danio rerio
Source: FishEnrichr library Phenotype GeneRIF Predicted zscore
Set type: genes predicted for the term from their co-expression with genes already linked to it

Genes (81):
- ackr3b (atypical chemokine receptor 3b)
- ajuba (ajuba LIM protein)
- akt2 (AKT serine/threonine kinase 2)
- alcamb (activated leukocyte cell adhesion molecule b)
- amotl2a (angiomotin like 2a)
- and1 (actinodin1)
- arf1 (ARF GTPase 1)
- bms1 (BMS1 ribosome biogenesis factor)
- boc (BOC cell adhesion associated, oncogene regulated)
- cdon (cell adhesion associated, oncogene regulated)
- cdx4 (caudal type homeobox 4)
- cemip2 (cell migration inducing hyaluronidase 2)
- cers2b (ceramide synthase 2b)
- col18a1a (collagen type XVIII alpha 1 chain a)
- col1a1a (collagen, type I, alpha 1a)
- col4a5 (collagen type IV alpha 5 chain)
- col4a6 (collagen, type IV, alpha 6)
- cxcl12b (C-X-C motif chemokine ligand 12b)
- dlc (deltaC)
- dld (deltaD)
- dlx3b (distal-less homeobox 3b)
- efnb2b (ephrin B2b)
- ephb4b (eph receptor B4b)
- fbl (fibrillarin rRNA 2'-O-methyltransferase)
- fbn3 (fibrillin 3)
- fgf3 (fibroblast growth factor 3)
- fgfr1a (fibroblast growth factor receptor 1a)
- foxc1a (forkhead box C1a)
- frem1b (Fras1 related extracellular matrix 1b)
- frem3 (Fras1 related extracellular matrix 3)
- fzd2 (frizzled class receptor 2)
- fzd7a (frizzled class receptor 7a)
- fzd7b (frizzled class receptor 7b)
- gli1 (GLI family zinc finger 1)
- gli2a (GLI family zinc finger 2a)
- gli2b (GLI family zinc finger 2b)
- gpc4 (glypican 4)
- greb1 (growth regulating estrogen receptor binding 1)
- gspt1l (G1 to S phase transition 1, like)
- hells (helicase, lymphoid specific)
- hes3 (hes family bHLH transcription factor 3)
- hmcn2 (hemicentin 2)
- hoxb1a (homeobox B1a)
- hoxc9a (homeobox C9a)
- hoxd4a (homeobox D4a)
- id1 (inhibitor of DNA binding 1, HLH protein)
- igf2bp1 (insulin like growth factor 2 mRNA binding protein 1)
- ism1 (isthmin 1)
- krt8 (keratin 8)
- lama1 (laminin subunit alpha 1)
- lamb1a (laminin subunit beta 1a)
- lfng (LFNG O-fucosylpeptide 3-beta-N-acetylglucosaminyltransferase)
- meis3 (myeloid ecotropic viral integration site 3)
- meox1 (mesenchyme homeobox 1)
- net1 (neuroepithelial cell transforming 1)
- nkx2.7 (NK2 transcription factor related 7)
- nog1 (noggin 1)
- notch3 (notch receptor 3)
- nucleolin (nucleolin multifunctional protein)
- panx1a (pannexin 1a)
- pard6gb (par-6 family cell polarity regulator gamma b)
- pax9 (paired box 9)
- pcdh18b (protocadherin 18b)
- pes1 (pescadillo ribosomal biogenesis factor 1)
- plod1a (procollagen-lysine, 2-oxoglutarate 5-dioxygenase 1a)
- ptch2 (patched 2)
- sae1 (SUMO1 activating enzyme subunit 1)
- sec31a (SEC31 homolog A, COPII coat complex component)
- selenoh (selenoprotein H)
- smarca4a (SWI/SNF related BAF chromatin remodeling complex subunit ATPase 4a)
- smo (smoothened, frizzled class receptor)
- sox21a (SRY-box transcription factor 21a)
- sp9 (sp9 transcription factor)
- ssrp1a (structure specific recognition protein 1a)
- sulf1 (sulfatase 1)
- vangl2 (VANGL planar cell polarity protein 2)
- wls (Wnt ligand secretion mediator)
- wnt5b (wingless-type MMTV integration site family, member 5b)
- yap1 (Yes1 associated transcriptional regulator)
- ybx1 (Y box binding protein 1)
- znf503 (zinc finger protein 503)

Gene set: pharyngeal arch cartilage
